RELA
Homo sapiens, Harmonizome dataset ChEA Transcription Factor Targets

v-rel avian reticuloendotheliosis viral oncogene homolog A. NF-kappa-B is a ubiquitous transcription factor involved in several biological processes. It is held in the cytoplasm in an inactive state by specific inhibitors. Upon degradation of the inhibitor, NF-kappa-B moves to the nucleus and activates transcription of specific genes. NF-kappa-B is composed of NFKB1 or NFKB2 bound to either REL, RELA, or RELB. The most abundant form of NF-kappa-B is NFKB1 complexed with the product of this gene, RELA. Four transcript variants encoding different isoforms have been found for this gene. [provided by RefSeq, Sep 2011] (NCBI Entrez Gene Database, 5970)

Link: http://www.ncbi.nlm.nih.gov/gene/5970
Set type: transcription factor
Association: target gene-transcription factor associations from low-throughput or high-throughput transcription factor functional studies
Measurement: association by data aggregation

Genes (1180):
ABCA1, ABCB1, ABCB4, ABCB9, ABCC6, ABCG5, ABCG8, ABHD2, ABI1, ABR, ABTB2, ACHE, ACSS1, ADAM19, ADGRG1, ADH1A, ADORA1, ADRA2B, AFP, AGER, AGO2, AGR2, AGT, AGTRAP, AHCTF1,
AHNAK, AICDA, AKAP13, AKR1B1, AKR1C1, ALCAM, ALDH3A1, ALOX12, ALOX12B, ALOX5, ALPK1, AMACR, AMH, AMOTL2, ANGPT1, ANKLE2, ANKRD28, ANKRD9, ANXA7, AP1S3, AP2A1, AP2B1, AP4M1, APBB2, APLF,
APOBEC2, APOBEC3A, APOBEC3B, APOC3, APOD, APOE, APP, AQP4, AR, ARF1, ARFRP1, ARHGAP27, ARHGEF2, ARHGEF40, ARID1A, ARID2, ARL14, ARL14EP, ARL4A, ARL5B, ARL6IP5, ARNT2, ART1, ART4, ASAP1,
ASB6, ASB9, ASPH, ASS1, ATG13, ATG16L2, ATOX1, ATP1A2, ATP9A, ATR, ATXN2L, AZIN1, B2M, B3GAT3, B4GALT5, BABAM2, BACE1, BACH1, BAIAP2L2, BAX, BBC3, BCAR1, BCAR3, BCAT1, BCL2,
BCL2A1, BCL2L1, BCL2L11, BCL3, BCL9L, BDKRB1, BDKRB2, BDNF, BFSP1, BGN, BHLHE40, BICDL1, BIN3, BIRC2, BIRC3, BKGD, BLNK, BLOC1S1, BMI1, BMP2, BMP4, BNIP1, BNIP3, BOD1, BRCA2,
BRI3BP, BTBD19, BTG3, BTK, C11orf86, C16orf46, C1orf116, C1QTNF6, C1S, C2, C2CD4A, C2orf15, C3, C4BPA, CA13, CACHD1, CALCB, CALD1, CANT1, CAPNS1, CARD14, CASP10, CASP4, CAV1, CBR3,
CBX5, CCDC107, CCDC124, CCDC174, CCDC25, CCDC57, CCDC97, CCDC9B, CCL1, CCL11, CCL17, CCL19, CCL2, CCL20, CCL22, CCL23, CCL28, CCL4, CCL5, CCND1, CCND2, CCND3, CCNG1, CCNL1, CCR5,
CCR7, CD209, CD274, CD34, CD38, CD3G, CD40, CD40LG, CD44, CD48, CD55, CD59, CD63, CD69, CD70, CD74, CD80, CD83, CD86, CDC14B, CDC37, CDC42EP4, CDC42EP5, CDH23, CDK12,
CDK17, CDK6, CDKN1A, CDX1, CEACAM1, CEBPD, CFAP418, CFAP52, CFAP97D1, CFB, CFL2, CFLAR, CHD2, CHDH, CHI3L1, CHST15, CIDEA, CKS1B, CLCF1, CLDN16, CLDN2, CLDN4, CLIC1, CLIC4, CLTA,
COL1A2, COLEC10, COQ8A, COQ8B, COTL1, COX4I1, CPD, CPLX2, CR2, CREB1, CREB3, CRP, CS, CSAD, CSF1, CSF2, CSF3, CSRP2, CTSB, CTSL, CTSS, CXCL1, CXCL10, CXCL11, CXCL2,
CXCL3, CXCL5, CXCL6, CXCL8, CXCL9, CXCR1, CXCR2, CXCR5, CXXC5, CYB561, CYB561D2, CYB5A, CYBA, CYFIP1, CYP19A1, CYP27B1, CYP2E1, CYP3A5, CYP7B1, CYTH1, CYTH4, DCLRE1A, DCTN4, DCTPP1, DDA1,
DDR1, DDX47, DEFB4A, DENND2B, DENND3, DENND4A, DHPS, DHRS7B, DHX9, DIAPH2, DICER1, DIO2, DIPK2B, DLG4, DMP1, DNAH7, DNAJB6, DNASE1L2, DOCK10, DPP3, DPP4, DPYD, DRC10, DSTN, DTX2,
DTX4, DUSP1, DUSP10, DUSP22, DUSP3, DUSP5, DUSP6, DYRK2, E2F3, EBI3, ECM2, ECT2, EDN1, EFEMP2, EFHC2, EGFR, EGR1, EHBP1, EHD2, EIF2AK3, EIF4A2, ELF3, EMC8, ENG, ENO1,
ENO2, ENO3, EPHA1, EPO, EPS8, ERBB2, ERF, ERI2, ERVW-1, ESCO2, ESPL1, ETS2, F11R, F2RL3, F3, F8, FAAP20, FABP6, FAM111A, FAM222A, FAM234A, FARS2, FAS, FASLG, FASTKD4,
FASTKD5, FBXO46, FBXW11, FCER2, FCGBP, FCGRT, FCHO1, FCHSD2, FECH, FFAR2, FGF8, FIMP1, FKBP15, FLNA, FLOT2, FN1, FOS, FOSL1, FOSL2, FOXK1, FOXP4, FRMD4A, FSCN1, FSTL3, FTH1,
G3BP1, G6PC1, G6PD, GABPB1, GAD1, GADD45B, GALNT18, GALT, GATA3, GBP1, GCH1, GCLC, GCLM, GCNT1, GCNT3, GEM, GFRA1, GGT1, GJB1, GLI1, GLRX, GNAI2, GNAL, GNRH2, GPBP1,
GPR108, GPR137, GPRC5A, GPX4, GRAMD1A, GRB7, GRIN1, GRIN2A, GRK3, GRK5, GRM2, GRN, GSDMD, GSN, GSTP1, GTF2E1, GUCY1A2, GZMB, H3-3B, HAMP, HAS1, HAVCR1, HBE1, HBZ, HCST,
HDGF, HELLS, HES1, HGF, HIF1A, HIVEP2, HLA-A, HLA-B, HLA-G, HMGCS1, HMGN1, HMGXB4, HMOX1, HNF1A, HNF4A, HNRNPF, HOXA3, HPSE, HSD11B2, HSD17B8, HSP90AA1, HSPA1A, HSPA1L, HSPG2, HYPK,
ICAM1, ICOS, IDO1, IER2, IER3, IER5, IFI44L, IFIH1, IFNAR2, IFNB1, IFNG, IFT20, IGF2BP1, IGFBP1, IGFBP2, IGHE, IGHG1, IGKC, IGSF3, IKBKB, IKBKE, IKZF3, IL10, IL11, IL12A,
IL12B, IL13, IL15, IL15RA, IL17A, IL17F, IL18R1, IL1A, IL1B, IL1RN, IL2, IL23A, IL27, IL2RA, IL32, IL4I1, IL6, IL7, IL9, INHBA, INHBE, INO80C, INTS6L, IRF1, IRF2,
IRF2BP2, IRF4, IRF7, ITGB1, ITGB2, ITGB8, ITGBL1, ITIH2, ITPRIP, ITSN2, IZUMO1, JMY, JUN, JUNB, KCNJ15, KCNK5, KCNMA1, KCNN2, KCNS3, KCNT2, KDM2A, KDM6B, KIF26A, KISS1, KITLG,
KLF10, KLF3, KLF4, KLF5, KLHL21, KLHL5, KLK10, KLK3, KLRA1P, KMT2E, KRT15, KRT18, KRT3, KRT5, KRT6B, KTN1, LAMB2, LAMB3, LARP6, LBP, LBR, LCN2, LDLR, LEF1, LENG9,
LFNG, LGALS1, LGALS3, LHFPL2, LINC01465, LINC02912, LIPG, LMNA, LPGAT1, LPXN, LRG1, LRMDA, LRRIQ1, LSR, LTA, LTB, LTBP4, LTF, LYRM4, LYZ, LZIC, MADCAM1, MAFF, MAFG, MAML2,
MANBAL, MAP2K3, MAP3K11, MAP3K8, MAP4K1, MAP7, MAPK14, MARCKS, MARF1, MASTL, MBP, MCM7, MCUR1, MDK, MEAK7, MED13, MED15, METTL2B, MGLL, MID1, MID1IP1, MID2, MIDEAS, MISP, MITD1,
MKLN1, MLLT11, MLLT6, MMD, MMP1, MMP3, MMP9, MRPS24, MST1L, MT3, MTHFD2L, MTHFR, MTMR2, MUC1, MUC17, MUC2, MX1, MYADM, MYB, MYC, MYH9, MYLK, MYO1G, MYOZ1, MZF1,
NAB2, NAMPT, NANS, NAV1, NAV2, NBEAL1, NBL1, NBN, NCAM1, NCOA4, NCOA7, NDE1, NDP, NDST1, NDUFA7, NDUFB7, NDUFV2, NEK6, NEK8, NEO1, NEU1, NFAT5, NFATC2IP, NFE2L2, NFIC,
NFKB1, NFKB2, NFKBIA, NFKBIB, NFKBID, NFKBIE, NFKBIZ, NGF, NHLRC2, NIBAN1, NINJ1, NIPA1, NLRP2, NMNAT1, NNMT, NOCT, NOD2, NOS1, NOS2, NOTCH2NLA, NOX1, NPRL2, NPY1R, NQO1, NR3C1,
NR4A1, NR4A2, NR4A3, NRCAM, NRG1, NRXN2, NSFL1C, NT5M, NTRK3, NUB1, NUMB, NXT1, NXT2, OLA1, OLR1, OPN1SW, OPRD1, OPRM1, ORM1, OXTR, P2RY6, PABPC1, PAFAH2, PAN2, PANX1,
PAPPA, PARD3, PARD6B, PARK7, PARP1, PARP4, PATL1, PAWR, PAX8, PAXX, PBX2, PCDH1, PCMTD1, PCSK2, PDCD2L, PDCD5, PDE10A, PDE4D, PDE6D, PDE7A, PDGFB, PDGFRA, PDLIM7, PDYN, PDZD2,
PENK, PER1, PFDN4, PFKP, PFN1, PGCKA1, PGK1, PGLYRP1, PGR, PHLDA1, PHLDB1, PHLDB2, PHLPP2, PI3, PIGF, PIGR, PIK3AP1, PIK3C2B, PIK3CA, PIM1, PJA2, PLA2G4A, PLA2G4C, PLAU, PLCD1,
PLCE1, PLEC, PLEKHG2, PLEKHG3, PLEKHG6, PLEKHH2, PLK3, PLLP, PLPP6, PLXNB2, PNKD, POLR1F, POLR2A, POMC, PPIF, PPIL6, PPP1R14B, PPP1R15A, PPP1R15B, PPP5C, PPP6R3, PPTC7, PQBP1, PRCP, PRDM1,
PRF1, PRKAA1, PRKAB2, PRKACA, PRKCD, PRKCH, PRL, PRMT1, PRPF39, PRRG4, PRRT2, PSD3, PSEN1, PSMA2, PSMB9, PSME1, PSME2, PTAFR, PTEN, PTGDS, PTGER4, PTGES, PTGIR, PTGIS, PTGS2,
PTHLH, PTK6, PTMA, PTP4A2, PTPN1, PTPN12, PTPN13, PTPN2, PTS, PTTG1IP, PTX3, PWWP2A, PYCARD, QKI, RAB11FIP5, RAB21, RAB27A, RAB30, RAB3IP, RAB5IF, RACK1, RAG1, RAG2, RALY, RAMAC,
RAPGEF3, RAPH1, RARG, RARRES1, RASA2, RASSF9, RB1CC1, RBBP4, RBKS, RBM14, RBM17, RBM23, RBM24, RBM47, RCAN1, RCHY1, RDH16, RDH5, REL, RELA, RELB, REPIN1, REV3L, RFFL, RFTN1,
RFX2, RFX5, RHCG, RHOF, RHOG, RILPL2, RIPK2, RIPOR1, RMDN1, RMP64, RNASE4, RND1, RNF126, RNF19A, RNF31, RPH3AL, RPL23A, RPS2, RPS27A, RPS28, RSRP1, RTEL1, RUFY1, RUSC1, S100A10,
S100A13, S100A2, S100A3, S100A4, S100A6, SACK1G, SAR1B, SCNN1A, SCRN2, SDC4, SDCBP, SEC24A, SECISBP2, SELE, SELENOS, SELP, SEMA4C, SENP2, SENP3, SERPINA1, SERPINA3, SERPINB1, SERPINB8, SERPINE1, SERPINE2,
SERPINH1, SF3B1, SH2D3A, SH3BGRL, SH3BP4, SHC1, SHC3, SIAH1, SIX4, SIX5, SKIL, SKP2, SLC11A2, SLC16A1, SLC16A5, SLC25A12, SLC25A37, SLC25A45, SLC29A1, SLC2A5, SLC2A6, SLC30A7, SLC31A1, SLC34A2, SLC36A4,
SLC39A10, SLC3A2, SLC41A2, SLC48A1, SLC49A4, SLC5A2, SLC6A6, SLC7A2, SLC7A5, SLC8B1, SLC9A8, SLFN12, SLITRK5, SLPI, SMCHD1, SMG1, SMPD1, SMPD2, SMURF1, SNAI1, SNAP25, SNAPC1, SNCAIP, SNUPN, SOD1,
SOD2, SOX13, SOX9, SP3, SP7, SPAG9, SPATA19, SPATA2L, SPECC1, SPI1, SPP1, SPPL2A, SPSB1, SPX, SQSTM1, SRC, SRCAP, SRCIN1, SRGAP1, SRGN, SRRT, SS18, ST3GAL1, ST6GAL1, ST6GALNAC1,
ST7, ST8SIA1, STARD3NL, STAT1, STAT5A, STAT5B, STAT6, STING1, STK39, STK40, STRA6, STX10, STX11, STX1A, STX4, STX8, SUB1, SULT1C4, SULT2B1, SUPT16H, SUPV3L1, SWAP70, SYNGR2, SYNPO, SYS1,
SYT1, SYT2, TACR1, TAF1B, TAF1D, TAF4B, TANK, TAP1, TAPBP, TBC1D10A, TBC1D12, TBL1X, TBL1XR1, TCF19, TCF7L2, TCN2, TEF, TERT, TESK2, TF, TFCP2, TFE3, TFEC, TFF1, TFF3,
TFG, TFPI2, TGM1, TGM2, THAP6, THBS1, THBS2, THOC1, TICAM1, TIFA, TIMM17B, TINAG, TJP3, TLCD1, TLE1, TLL1, TLR2, TLR9, TMBIM1, TMBIM4, TMEM102, TMEM105, TMEM243, TMEM50A, TMEM52B,
TMTC2, TNC, TNF, TNFAIP1, TNFAIP2, TNFAIP3, TNFRSF10B, TNFRSF1B, TNFRSF4, TNFRSF9, TNFSF10, TNFSF13, TNFSF13B, TNFSF15, TNIP1, TNIP3, TOM1, TOP6BL, TP53, TP53I3, TP63, TPBG, TPCN1, TPD52, TPM1,
TPM4, TPMT, TPPP3, TPRA1, TPT1, TRAF1, TRAF2, TRAF4, TRAPPC10, TRAPPC3, TREM1, TRIM15, TRIM16L, TRIM25, TRIM31, TRIM44, TRIM47, TRIM55, TRIM69, TRIM8, TRIOBP, TRIP4, TRPC1, TSG101, TSKU,
TSNARE1, TSPAN14, TSPAN15, TTC23L, TWIST1, TXNL1, TXNRD1, UBB, UBE2M, UBE2Z, UBN2, UBOX5, UBQLN4, UCP2, UGGT1, UGP2, UGT1A6, UGT2A3, UMPS, UNC13D, UNKL, UPF3B, UPK1B, UPP1, UQCRC2,
USP43, USP49, USP54, UTRN, UXS1, VCAM1, VEGFC, VEZF1, VHL, VIM, VMA22, VPS53, VRK1, WDR11, WDR31, WDR45B, WDR7, WDR89, WNT10B, WRAP53, WT1, WWC1, WWP1, XIAP, YJU2,
YY1, ZBBX, ZBED3, ZBTB1, ZBTB10, ZBTB14, ZBTB25, ZC3H12A, ZCCHC8, ZDHHC24, ZFHX2, ZFHX3, ZFP36L1, ZFP91, ZFX, ZHX2, ZMIZ2, ZNF101, ZNF33A, ZNF33B, ZNF366, ZNF436, ZNF436-AS1, ZNF438, ZNF467,
ZNF574, ZNF706, ZNF823, ZNRD2, ZNRF1
